# negative regulation of NLRP3 inflammasome complex assembly

Organism: Sus scrofa
Source: Gene Ontology annotations
Aspect: biological process
Evidence codes: IEA electronic annotation

Any process that stops, prevents or reduces the frequency, rate or extent of NLRP3 inflammasome complex assembly.

Genes annotated directly: involved in, IEA (8):
- TRIM65 (tripartite motif containing 65)
- HSPA8 (heat shock protein family A (Hsp70) member 8)
- FBXL2 (F-box and leucine rich repeat protein 2)
- TREM2 (triggering receptor expressed on myeloid cells 2)
- ABHD17A (abhydrolase domain containing 17A, depalmitoylase)
- ZNFX1 (zinc finger NFX1-type containing 1)
- NLRC3 (NLR family CARD domain containing 3)
- ABHD8 (abhydrolase domain containing 8)

Identifier: GO:1900226
Synonyms: down regulation of NALP3 inflammasome complex assembly; down regulation of NLRP3 inflammasome complex assembly; down-regulation of NALP3 inflammasome complex assembly; down-regulation of NLRP3 inflammasome complex assembly; downregulation of NALP3 inflammasome complex assembly; downregulation of NLRP3 inflammasome complex assembly
Parent terms: is a negative regulation of protein-containing complex assembly; is a regulation of NLRP3 inflammasome complex assembly; part of negative regulation of inflammasome-mediated signaling pathway
Regulates: negatively regulates NLRP3 inflammasome complex assembly
